Organism: Homo sapiens
Source: Enrichr library Rummagene kinases
Set type: gene sets mined from supplementary tables of open-access papers
Resource: https://rummagene.com/

Genes (58):
- POMT1 (protein O-mannosyltransferase 1)
- POMT2 (protein O-mannosyltransferase 2)
- PON1 (paraoxonase 1)
- PON2 (paraoxonase 2)
- PON3 (paraoxonase 3)
- POP1 (POP1 ribonuclease P/MRP subunit)
- POP4 (POP4 ribonuclease P/MRP subunit)
- POP5 (POP5 ribonuclease P/MRP subunit)
- POP7 (POP7 ribonuclease P/MRP subunit)
- POPDC2 (popeye domain cAMP effector 2)
- POR (cytochrome p450 oxidoreductase)
- POSTN (periostin)
- POT1 (protection of telomeres 1)
- POU2AF1 (POU class 2 homeobox associating factor 1)
- POU2F1 (POU class 2 homeobox 1)
- POU2F2 (POU class 2 homeobox 2)
- POU4F1 (POU class 4 homeobox 1)
- POU5F1 (POU class 5 homeobox 1)
- POU5F1B (POU class 5 homeobox 1B)
- POU5F2 (POU domain class 5, transcription factor 2)
- POU6F2 (POU class 6 homeobox 2)
- PPA1 (inorganic pyrophosphatase 1)
- PPA2 (inorganic pyrophosphatase 2)
- PPAN (peter pan homolog)
- PPAN-P2RY11 (PPAN-P2RY11 readthrough)
- PPARA (peroxisome proliferator activated receptor alpha)
- PPARD (peroxisome proliferator activated receptor delta)
- PPARG (peroxisome proliferator activated receptor gamma)
- PPARGC1A (PPARG coactivator 1 alpha)
- PPARGC1B (PPARG coactivator 1 beta)
- PPAT (phosphoribosyl pyrophosphate amidotransferase)
- PPCDC (phosphopantothenoylcysteine decarboxylase)
- PPCS (phosphopantothenoylcysteine synthetase)
- PPDPF (pancreatic progenitor cell differentiation and proliferation factor)
- PPFIA1 (PPFI scaffold protein A1)
- PPFIA2 (PPFI scaffold protein A2)
- PPFIA4 (PPFI scaffold protein A4)
- PPFIBP1 (PPFIB scaffold protein 1)
- PPFIBP2 (PPFIB scaffold protein 2)
- PPHLN1 (periphilin 1)
- PPIA (peptidylprolyl isomerase A)
- PPIB (peptidylprolyl isomerase B)
- PPIC (peptidylprolyl isomerase C)
- PPID (peptidylprolyl isomerase D)
- PPIE (peptidylprolyl isomerase E)
- PPIF (peptidylprolyl isomerase F)
- PPIG (peptidylprolyl isomerase G)
- PPIL1 (peptidylprolyl isomerase like 1)
- PPIL2 (peptidylprolyl isomerase like 2)
- PPIL3 (peptidylprolyl isomerase like 3)
- PPIL6 (peptidylprolyl isomerase like 6)
- PPIP5K1 (diphosphoinositol pentakisphosphate kinase 1)
- PPL (periplakin)
- PPM1A (protein phosphatase, Mg2+/Mn2+ dependent 1A)
- PPM1B (protein phosphatase, Mg2+/Mn2+ dependent 1B)
- PPM1F (protein phosphatase, Mg2+/Mn2+ dependent 1F)
- PPM1G (protein phosphatase, Mg2+/Mn2+ dependent 1G)
- PPM1J (protein phosphatase, Mg2+/Mn2+ dependent 1J)

Gene set: PMC10350897-j biol-2022-0528-S1.pdf-125-POMK POMK
Study: PMC10350897
